Gene list: ENO2
Organism: Saccharomyces cerevisiae
Source: YeastEnrichr library PPI Hubs BioGRID 2018
Set type: interaction partners of the named gene

Genes (123):
- SBP1 (Sbp1p)
- SSM4 (E3 ubiquitin-protein ligase SSM4)
- CWH41 (mannosyl-oligosaccharide glucosidase)
- ECM29 (Ecm29p)
- ULP1 (SUMO protease ULP1)
- SLY1 (syntaxin-binding protein)
- CCT6 (chaperonin-containing T-complex subunit CCT6)
- VTC3 (vacuolar transporter chaperone)
- MCM6 (MCM DNA helicase complex subunit MCM6)
- MCM3 (MCM DNA helicase complex subunit MCM3)
- YOL075C (uncharacterized protein)
- CCA1 (tRNA adenylyltransferase)
- YNCD0026W (tRNA-Lys)
- SET2 (histone methyltransferase SET2)
- TMA108 (Tma108p)
- ERV41 (Erv41p)
- UBC
- URN1 (Urn1p)
- COX11 (Cox11p)
- GCN5 (histone acetyltransferase GCN5)
- HSP82 (Hsp90 family chaperone HSP82)
- LSM12 (Lsm12p)
- LTE1 (mitotic regulator LTE1)
- SPT23 (Spt23p)
- MLP1 (Mlp1p)
- YEH1 (sterol esterase)
- MRP8 (Mrp8p)
- APL6 (AP-3 complex subunit beta)
- MCM4 (MCM DNA helicase complex subunit MCM4)
- SUP35 (translation termination factor GTPase eRF3)
- WWM1 (Wwm1p)
- MAD2 (spindle checkpoint protein MAD2)
- ULP2 (SUMO protease ULP2)
- DPP1 (bifunctional diacylglycerol diphosphate phosphatase/phosphatidate phosphatase)
- PHO85 (cyclin-dependent serine/threonine-protein kinase PHO85)
- VOA1 (Voa1p)
- LSM1 (Lsm1p)
- SAM50 (SAM complex subunit SAM50)
- NUP192 (Nup192p)
- PXA1 (ATP-binding cassette long-chain fatty acid transporter PXA1)
- SCD6 (Scd6p)
- SPO12 (Spo12p)
- TMA46 (translation machinery-associated protein TMA46)
- VID24 (glucose-induced degradation complex subunit VID24)
- PRP40 (snoRNA-splicing protein PRP40)
- BCY1 (cAMP-dependent protein kinase regulatory subunit BCY1)
- PEX29 (Pex29p)
- FAR11 (Far11p)
- YDL211C (uncharacterized protein)
- SNA4 (Sna4p)
- MUK1 (guanine nucleotide exchange factor MUK1)
- PUF2 (Puf2p)
- ASR1 (ubiquitin-protein ligase ASR1)
- SSB1 (Hsp70 family ATPase SSB1)
- SMT3 (SUMO family protein SMT3)
- RLP7 (Rlp7p)
- USO1 (Uso1p)
- AIM4 (Aim4p)
- MED7 (mediator complex subunit MED7)
- RPF2 (rRNA-binding ribosome biosynthesis protein RPF2)
- RPT5 (proteasome regulatory particle base subunit RPT5)
- SRP54 (RNA-binding signal recognition particle subunit SRP54)
- BFR1 (Bfr1p)
- LST8 (TOR complex subunit LST8)
- IXR1 (DNA-binding transcription repressor IXR1)
- DSN1 (MIND complex subunit DSN1)
- PAT1 (deadenylation-dependent mRNA-decapping factor PAT1)
- ADY3 (Ady3p)
- PTK2 (protein kinase PTK2)
- BRE5 (Bre5p)
- SPF1 (ion-transporting P-type ATPase SPF1)
- RSP5 (NEDD4 family E3 ubiquitin-protein ligase)
- AUS1 (ATP-binding cassette sterol transporter AUS1)
- GIS2 (mRNA-binding translational activator GIS2)
- PXA2 (ATP-binding cassette long-chain fatty acid transporter PXA2)
- CHS1 (chitin synthase CHS1)
- ERV14 (cornichon family protein)
- KIN82 (putative serine/threonine protein kinase KIN82)
- UBP3 (mRNA-binding ubiquitin-specific protease UBP3)
- GLE1 (nucleoporin GLE1)
- TPO3 (spermine transporter)
- HFI1 (Hfi1p)
- DHH1 (DExD/H-box ATP-dependent RNA helicase DHH1)
- CSE4 (centromeric DNA-binding histone H3-like protein CSE4)
- GID7 (glucose-induced degradation complex subunit GID7)
- UBP13 (ubiquitin-specific protease UBP13)
- ORM2 (sphingolipid homeostasis protein ORM2)
- MLP2 (Mlp2p)
- SCP160 (Scp160p)
- ESS1 (peptidylprolyl isomerase ESS1)
- PRE1 (proteasome core particle subunit beta 4)
- CHK1 (serine/threonine protein kinase CHK1)
- MCM7 (DNA replication licensing factor MCM7)
- NAB2 (mRNA-binding protein NAB2)
- RTN1 (Rtn1p)
- CDC43 (protein geranylgeranyltransferase type I subunit CDC43)
- TOM1 (E3 ubiquitin-protein ligase TOM1)
- YNCL0047W (tRNA-Lys)
- RNA15 (Rna15p)
- ATG27 (Atg27p)
- SEC5 (exocyst subunit SEC5)
- MCM2 (MCM DNA helicase complex subunit MCM2)
- RPN11 (proteasome regulatory particle lid subunit RPN11)
- ESC1 (Esc1p)
- VMA11 (H(+)-transporting V0 sector ATPase subunit c')
- ENO2 (phosphopyruvate hydratase ENO2)
- ACL4 (Acl4p)
- RPN10 (proteasome regulatory particle base subunit RPN10)
- MCM5 (MCM DNA helicase complex subunit MCM5)
- SNF1 (AMP-activated serine/threonine-protein kinase catalytic subunit SNF1)
- SCT1 (bifunctional glycerol-3-phosphate/glycerone-phosphate O-acyltransferase SCT1)
- VID30 (glucose-induced degradation complex subunit VID30)
- DAP1 (Dap1p)
- RPN1 (proteasome regulatory particle base subunit RPN1)
- RVB2 (RuvB family ATP-dependent DNA helicase reptin)
- UCC1 (Ucc1p)
- RVB1 (RuvB family ATP-dependent DNA helicase pontin)
- YMD8 (Ymd8p)
- NUP1 (FG-nucleoporin NUP1)
- YIG1 (Yig1p)
- MMM1 (ERMES complex subunit MMM1)
- SEH1 (Seh1p)
- PWP1 (rRNA-processing protein PWP1)
